# diffuse scleroderma

Organism: Homo sapiens
Source: Harmonizome dataset DISEASES Text-mining Gene-Disease Association Evidence Scores
Set type: disease
Association: gene-disease associations from automated text-mining of biomedical literature
Measurement: association by text-mining

Genes (60):
TOP1, FBLL1, PYHIN1, CENPB, CENPC, COL1A2, MNDA, BANK1, UBTF, CCN2, COL1A1, TGFB1, SNRNP70, CYCS, IFI16, ACE, CENPS, EDN2, S100A7, C4A, SDC4, AIM2, EDN1, LSS, SPAG9,
WDR11, SETD1A, TSKU, ARPC2, SOD1, FBN2, THBD, ICAM1, PPBP, LCK, SELE, ARHGEF1, OSM, HLA-DPB1, EDN3, HLA-DRB1, HLA-DQA1, HSPG2, CTSG, CTLA4, TRIM21, RAG2, IKBKG, TGFBR1, IL2RA,
MMP1, CTSL, FBN1, VCAM1, SP1, PPT1, F2R, HLA-DQB3, CTSK, IL13
